Organism: Pseudomonas aeruginosa PAO1
Source: Gene Ontology annotations
Aspect: molecular function
Evidence codes: IBA biological aspect of ancestor; IEA electronic annotation

Genes annotated directly (1):
- leuS: enables, IEA; IBA

GO term: leucine-tRNA ligase activity
Catalysis of the reaction: leucine + ATP + tRNA(Leu) = AMP + diphosphate + 2 H+ + Leu-tRNA(Leu).
Identifier: GO:0004823
Synonyms: leucyl-tRNA synthetase activity
Parent terms: is a aminoacyl-tRNA ligase activity
